LHX2 (LIM homeobox 2)
Homo sapiens, ChEA3 tissue library, muscle

Content: genes co-expressed with the factor in samples of this tissue

Co-expressed genes (300):
MAGEA12, MAGEA3, MAGEA2, AL022344.2, MC4R, MAGEA6, VAX1, CEACAM21, RGS16, GAGE1, PRAME, LHFPL3, CTAG1B, CTAG1A, XAGE1A, GAGE2A, CXorf49, CXorf49B, DSCR4, RP11-561N12.2, AP000568.2, CTAG2, RP11-402P6.12, XAGE1B, RPL13P,
MED15P1, AC103563.3, RP11-494M8.1, DSCR8, PTMAP3, RP11-156F23.2, RP11-386G11.11, CIMIP2A, RPL36A-HNRNPH2, SNX18P14, NKX6-3, HNRNPA1P2, RP11-124D9.1, HNRNPA3P5, RPL7AP58, RP11-290O12.1, HNRNPA1P30, PHB1P18, CCDC74BP1, XRCC6P4, CT45A2, UBE2MP1, HNRNPA1P39, TLL2, RP11-312J18.5,
RP11-433A19.2, GAGE12J, MAGEA11, PABPC1P10, HNRNPA1P22, TUFMP1, SLC25A5P3, RP11-669B18.1, CYRIB, ACTG1P15, CT45A6, HNRNPA1P18, RP11-537H15.4, RPS11P7, HMGB1P13, RPSAP61, EEF1A1P33, RP11-325P15.2, HNRNPA1P65, NF1P4, AC004129.9, AC073310.4, NXF2, EDN3, HNRNPA3P14,
AC074121.4, HNRNPKP4, HNRNPA3P3, HORMAD1, PPP1R11P1, RPS2P35, MSTN, RPS3AP9, TMSB15A, RP11-134K13.2, RP11-141P6.1, MED15P6, CFL1P2, NPM1P31, MCIDAS, HNRNPA1P28, RP11-760D2.10, RBBP4P5, UBE2SP1, ACTBP9, EIF4A2P4, PLSCR5, RP11-159H22.1, NUCLEOLIN, CT45A5,
RPS2P2, RP11-533F5.2, CT45A8, PTMA, YWHAZP2, NXPH1, RP11-193H5.2, OR8G3, HNRNPA1P51, RP11-956J14.2, TUBA3E, RBBP4P4, RPL37A, HNRNPA1P38, RPS3AP52, EIF4A1P5, SAPCD2, CSAG1, AC073900.4, RP11-745A24.2, CTD-2033A16.2, NGFR, FAM171B, PCDHA1, YBX1P6,
CT45A1, RP11-444J21.2, MESTP4, MTND5P30, KMT5AP1, XRCC6P3, AC073610.5, RP11-179A10.2, RP3-347M6.2, RP11-405A12.1, HNRNPA3P4, HNRNPA1P64, NF1P8, AC109815.2, RP11-589F5.4, RP4-595K12.1, RP11-941H19.2, TRIL, VSX2, RP11-402J6.3, KLRC2, PBX2P1, KLRC3, KCNG3, SETSIP,
CSAG4, EIF2S2P2, HTATSF1P1, RP11-344N17.6, AC007325.3, AC023491.1, RPL23AP63, ANKRD26P1, MAP2K1P1, RP5-1100H13.3, DSCC1, EYA1, PTMAP2, GS1-21A4.2, RPS20P35, RAX, MAGEA2B, AC006509.7, RPS20P2, RPL29P7, UNC5D, YBX1P2, ATAD2, OR8G5, HNRNPA1P9,
SOX2, RP11-655B23.1, GPM6A, PSMB7P1, AC103563.2, CCNI2, CTD-2013N17.1, MESTP3, ILF3, CNOT9, RP11-390K5.1, HNRNPA3P6, AC009961.2, YBX1, PAICSP3, RPS2P48, CYP4F32P, EFNA5, SLC25A5P2, RPL14P3, HNRNPA1P56, RP3-486D24.1, AC016700.6, RP11-424C20.2, ORC1,
RP11-140L24.4, OR8A1, PPIAP31, ANP32BP1, RP11-9L18.2, DNAJA1P2, RPL10P5, RP11-752G15.4, MAGEA5P, PPEF1, HNRNPA1P55, MAGEA10, SLC60A2P1, HNRNPA1P52, SPATA4, TSEN15P1, RP11-267D19.2, RP11-24B13.2, RPL21P9, CNOT7P2, DNMT1, HSPA8P11, EEF1A1P13, TTLL4, ASS1P9,
RASGEF1C, CBX3P1, CH507-152C13.3, PHB1P8, RP11-312J18.3, CYP51A1P1, RP11-81A1.3, EIF5AP2, GLRXP1, HSPD1P7, SLC5A6, EZH2, RP11-761N21.2, RP11-419M24.5, AC073464.11, DHX33, CKS1BP6, NAP1L4P3, RPS4XP8, RP11-6K23.1, RP11-79L9.2, RPL5P3, AC078899.1, CCT5P2, NBPF4,
STMN3, RPL12P38, BEX3, CCND3, CT45A9, Z97634.3, RIT1, BEX1, NUS1P3, PAX6, DUSP6, RP11-320A16.1, ST13P4, NOP56P3, RPS23P8, EIF4A1P4, RPL39P3, MND1, HNRNPA1P13, SETP16, CDCA8, NACA4P, RPS6P7, SCYL3, TUBBP6,
NCAPD2P1, MCM7, RPS2P55, RPEL1, SKA2P1, RP11-195B21.3, RAB39A, NUP188, TYMS, RP11-452G18.1, BTBD7P1, HSPD1, AK6P2, CRABP1, GINS2, IGHVIII-38-1, RPL41P2, H2AC1, RP3-337H4.6, RPL5P27, EIF4A1P7, PHF19, NOLC1, RP11-142L4.3, ATOH7
